# phosphatidylinositol-4,5-bisphosphate 5-phosphatase activity

Organism: Candida parapsilosis CDC317
Source: Gene Ontology annotations
Aspect: molecular function
Evidence codes: IEA electronic annotation

Catalysis of the reaction: 1-phosphatidyl-1D-myo-inositol 4,5-bisphosphate + H2O = 1-phosphatidyl-1D-myo-inositol 4-phosphate + phosphate.

Genes annotated directly (1):
- TEP1 (putative phosphatidylinositol-3,4,5-trisphosphate 3-phosphatase): enables, IEA

Identifier: GO:0004439
Synonyms: PI(4,5)P2 5-phosphatase activity
Parent terms: is a phosphatidylinositol phosphate 5-phosphatase activity; is a phosphatidylinositol-4,5-bisphosphate phosphatase activity
